# regulation of myeloid leukocyte mediated immunity

Organism: Homo sapiens
Source: Harmonizome dataset GO Biological Process Annotations
Set type: biological process
Association: gene-biological process associations from curated gene annotations
Measurement: association by literature curation

Any process that modulates the frequency, rate, or extent of myeloid leukocyte mediated immunity. (Gene Ontology, GO_0002886)

Genes (33):
ABR, ADORA2B, ADORA3, BCR, C3, CCR2, CD300A, CRHR1, F2RL1, FCER1A, FCER1G, FER, FERRY3, FES, FGR, FOXF1, GAB2, HMOX1, IL13, LYN, MS4A2, PDPK1, RABGEF1, SNX4, SNX6,
STX4, STXBP2, SYK, UNC13D, VAMP2, VAMP3, VAMP7, VAMP8

Link: http://amigo.geneontology.org/amigo/term/GO:0002886
